# fetal akinesia deformation sequence syndrome 4

Organism: Saccharomyces cerevisiae S288C
Source: Alliance of Genome Resources disease annotations
Evidence codes: IEA electronic annotation

A fetal akinesia deformation sequence that has material basis in homozygous or compound heterozygous mutation in the NUP88 gene on chromosome 17p13.2.

Associated genes (1):
- NUP82 (linker nucleoporin NUP82): implicated via orthology, IEA based on NUP88 (Hsa)

Identifier: DOID:0111379
Synonyms: FADS4; fetal akinesia deformation sequence 4; NUP88-RELATED CONDITION
Parent terms: is a autosomal recessive disease; is a fetal akinesia deformation sequence syndrome
